V6L.p
Caenorhabditis elegans, Alliance of Genome Resources curated wild-type expression

post-embryonic cell of pedigree V6L.p

Identifier: WBbt:0007480
Parent terms: is a post-embryonic cell

Genes expressed here (2):
- mcm-4 (DNA replication licensing factor mcm-4): (Nematoda Life Stage, immunohistochemistry) PMID:21146520
- pop-1 (Protein pop-1): (Nematoda Life Stage, immunohistochemistry) PMID:11171341
